Organism: Homo sapiens
Source: Harmonizome dataset CTD Gene-Chemical Interactions
Set type: chemical
Association: gene-chemical associations by manual literature curation
Measurement: association by literature curation

Genes (14):
ABCA1, ACAT1, APOA1, APOA4, APOB, CD36, CLDN4, COL1A1, CYP7A1, HMGCR, PON2, TFAM, TFB1M, TFB2M

Gene set: iron(II)-ascorbic acid complex
Link: http://ctdbase.org/detail.go?type=chem&acc=C051140
